Organism: Homo sapiens
Source: Harmonizome dataset GO Biological Process Annotations 2015
Set type: biological process

Genes (156):
ACVR1C, ALB, ANGPTL3, ANK3, ANKRD13C, APOA1, APOE, ARHGAP21, ARL2, ARL2BP, ASPM, ATP2A1, ATP7B, AURKB, AURKC, B4GALNT1, BBS4, BCL3, BICD1, BICD2, BSCL2, BUB3, CALR, CAMSAP3, CASQ2,
CAV1, CCDC22, CD36, CD4, CENPE, CEP20, CEP350, CEP43, CEP57, CEP57L1, CER1, CHAMP1, CIDEA, CLASP1, CLASP2, CRY1, DAG1, DBN1, DGAT1, DGAT2, ENPP1, EPB41L3, EZR, FAF1, FBN1,
FBN2, FFAR2, FITM1, FITM2, FLNA, FLNB, FTH1, G3BP2, GAA, GCC2, GM2A, GOLPH3, GOPC, GPAA1, GRIK5, GSN, GYPA, HEXB, HOOK3, HSP90B1, HSPA5, IL10, IL1B, JUP, KDELR1,
KDELR2, KDELR3, KNL1, LATS1, LTBP1, MDFI, MORC3, MXI1, NDC80, NFKBIA, NFKBIE, NFKBIL1, NIN, NR5A1, NRIP1, OS9, PCM1, PDIA2, PDIA3, PEX14, PEX5L, PIP5K1C, PKD1, PKD2, PLIN2,
PLIN5, PML, PNPLA2, POLR2M, PSMD10, RB1, S100A7, S100A8, S100A9, SCIN, SEH1L, SGO1, SHANK1, SLC17A7, SLC18A2, SLC30A7, SLC30A8, SOAT1, SORL1, SPAG4, SPTBN4, SRGN, SRI, STAT5A, STAT5B,
SUFU, SUN1, SUN2, SUN3, SUN5, SUPT7L, SYNE1, SYNE2, SYNE3, TACC3, TAF3, TAF8, TBCCD1, TEX14, THRA, TLN1, TLN2, TMSB10, TMSB4X, TMSB4Y, TNF, TONSL, TOPORS, TWF1, TWF2,
UVRAG, VPS13A, VPS13C, VPS13D, YWHAB, ZNF207

Set: maintenance of location
Any process in which a cell, substance or cellular entity, such as a protein complex or organelle, is maintained in a location and prevented from moving elsewhere. (Gene Ontology, GO_0051235)
Link: http://amigo.geneontology.org/amigo/term/GO:0051235
